Usher syndrome
Rattus norvegicus, Rat Genome Database disease ontology annotations

A syndrome characterized by a combination of hearing loss and visual impairment.

Identifier: DOID:0050439
Synonyms: dystrophia retinae pigmentosa dysostosis syndrome; Graefe Usher syndrome; Hallgren syndrome; retinitis pigmentosa and congenital deafness; Usher's syndrome
Parent terms: is a autosomal recessive disease; is a sensorineural hearing loss; is a retinitis pigmentosa; is a syndrome; is a Deaf-Blind Disorders
Child terms with annotated genes: Usher syndrome type 1 (9); Usher syndrome type 2 (10); Usher syndrome type 3 (2); retinitis pigmentosa-deafness syndrome (3); Usher Syndrome Type 4 (1)
Evidence codes: ISO sequence orthology

Genes annotated directly (25):
- Crx (cone-rod homeobox): ISO from ClinVar PMID:25741868
- Ush1g (USH1 protein network component sans): ISO PMID:20212494; ISO from ClinVar PMID:24033266
- Adgrv1 (adhesion G protein-coupled receptor V1): ISO from ClinVar PMID:14740321
- Arsg (arylsulfatase G): ISO from ClinVar
- Col4a4 (collagen type IV alpha 4 chain): ISO from ClinVar PMID:25741868
- Pcdh15 (protocadherin related 15): ISO from ClinVar PMID:11398101; ISO from CTD PMID:19309154; ISO PMID:20212494
- Ccdc40 (coiled-coil domain 40 molecular ruler complex subunit): ISO from ClinVar PMID:25741868
- Psap (prosaposin): ISO from ClinVar PMID:18429043
- Prom1 (prominin 1): ISO from ClinVar PMID:17576681
- Myo7a (myosin VIIA): ISO from ClinVar PMID:10094549; ISO from CTD PMID:15965244; ISO PMID:20212494
- Cep250 (centrosomal protein 250): ISO from ClinVar PMID:24780881
- Atp6v1b1 (ATPase H+ transporting V1 subunit B1): ISO from ClinVar PMID:30311386
- Cib2 (calcium and integrin binding family member 2): ISO from CTD PMID:23023331; ISO from ClinVar PMID:24033266
- Clrn1 (clarin 1): ISO from ClinVar PMID:11524702; ISO PMID:23701314; ISO from ClinVar PMID:25741868
- Ush2a (usherin): ISO from ClinVar PMID:10090909; ISO from ClinVar PMID:10729113; ISO PMID:23701314; 5 more | susceptibility, ISO PMID:18452394
- Otoa (otoancorin): ISO from ClinVar PMID:23173898
- Whrn (whirlin): ISO from ClinVar PMID:21569298
- Ush1c (USH1 protein network component harmonin): ISO from ClinVar PMID:10973247; ISO PMID:11139240; ISO PMID:14519688; 2 more | treatment, ISO PMID:23380860
- Hdac6 (histone deacetylase 6): ISO from ClinVar PMID:25741868
- Kif11 (kinesin family member 11): ISO from ClinVar PMID:25741868
- Pdzd7 (PDZ domain containing 7): ISO from ClinVar PMID:25741868
- C20h10orf105 (similar to human chromosome 10 open reading frame 105): ISO from ClinVar PMID:25741868
- Cdh23 (cadherin-related 23): ISO from ClinVar PMID:11090341; ISO PMID:20212494
- Prph2 (peripherin 2): ISO from ClinVar PMID:25741868
- Dgkq (diacylglycerol kinase, theta): ISO from ClinVar PMID:25741868

Further genes annotated to more specific terms (6):
Hars1 Espn Cnksr1 Zfhx4 Ryr1 Slc4a7
